Feline infectious peritonitis virus (strain 79-1146): curated Gene Ontology annotations
Source: UniProt-GOA
Evidence codes: IPI physical interaction; ISS sequence or structural similarity

methyltransferase cap1 activity (molecular function, GO:0004483)
- rep (Replicase polyprotein 1ab): enables, ISS

protein binding (molecular function, GO:0005515)
- rep: enables, IPI with UniProtKB:Q98VG9-PRO_5000140215 PMID:33024972; enables, IPI with UniProtKB:Q98VG9-PRO_5000140214 PMID:33024972
